Gene list: NPC2
Species: Homo sapiens
Database: Enrichr library BioPlex 2017
Set type: proteins that physically interact with the named protein or belong to its complex
Resource: http://bioplex.hms.harvard.edu/

Genes (12):
- NME2P1 (NME2 pseudogene 1)
- TMPRSS11B (transmembrane serine protease 11B)
- LRP1 (LDL receptor related protein 1)
- PSG1 (pregnancy specific beta-1-glycoprotein 1)
- DEFA1 (defensin alpha 1)
- CFB (complement factor B)
- NME2 (NME/NM23 nucleoside diphosphate kinase 2)
- RRAGA (Ras related GTP binding A)
- LDB3 (LIM domain binding 3)
- HK3 (hexokinase 3)
- TTR (transthyretin)
- IRGQ (immunity related GTPase Q)
